Relations of Homo sapiens DTNB in MSigDB transcription factor motif sets, through Pathway Commons

DTNB has its expression controlled by AR; ESR1; ESRRA; GTF3A; JUN; MEF2A; MYOG; NF1; RORA; SP1; TCF3; ZEB1.